2-HYDROXYESTRADIOL
Homo sapiens, DGIdb

Targets (6):
- EHMT2 (euchromatic histone lysine methyltransferase 2): DTC
- KDM4A (lysine demethylase 4A): DTC
- GMNN (geminin DNA replication inhibitor): DTC
- GAA (alpha glucosidase): DTC
- PLK1 (polo like kinase 1): DTC
- GLS (glutaminase): DTC
